Gene set: PMC4066667 F3
Species: Homo sapiens
Database: Enrichr library PFOCR Pathways 2023
Study: PMC4066667
Set type: genes read from a pathway figure of a published paper
Resource: https://pfocr.wikipathways.org/

Genes (9):
- GDNF (glial cell derived neurotrophic factor)
- LYN (LYN proto-oncogene, Src family tyrosine kinase)
- LHX1 (LIM homeobox 1)
- BCL6B (BCL6B transcription repressor)
- HCK (HCK proto-oncogene, Src family tyrosine kinase)
- ETV5 (ETS variant transcription factor 5)
- FYN (FYN proto-oncogene, Src family tyrosine kinase)
- EGF (epidermal growth factor)
- TAF4B (TATA-box binding protein associated factor 4b)
